Organism: Homo sapiens
Source: miEAA, miRPathDB KEGG mature

microRNAs (2):
hsa-miR-376c-3p, hsa-miR-4645-3p

microRNA set: Drug metabolism - other enzymes
